Organism: Schizosaccharomyces pombe
Source: PomBase single-locus phenotype annotations

Genes whose perturbation gives this phenotype (2):
- epe1 (Jmjc domain-containing protein Epe1): epe1delta (deletion, Other) PMID:25972440
- leo1 (RNA polymerase II-associated Paf1 complex protein Leo1): leo1delta (deletion, Other) PMID:25972440

Phenotype: decreased histone H4-K16 acetylation at boundary element IRC1L during vegetative growth
A cellular process phenotype observed in the vegetative growth phase of the life cycle in which acetylation of lysine at position 16 of histone H4 at the IRC1L boundary element occurs to a lower extent than normal.
Identifier: FYPO:0005533
Synonyms: decreased histone H4K16 acetylation at centromeric boundary element IRC1L during vegetative growth; reduced histone H4-K16 acetylation at boundary element IRC1L during vegetative growth
Parent terms: is a decreased histone acetylation during vegetative growth; is a abnormal histone H4-K16 acetylation during vegetative growth
